Organism: Caenorhabditis elegans
Source: Gene Ontology annotations
Aspect: molecular function
Evidence codes: IBA biological aspect of ancestor; IDA direct assay; IEA electronic annotation

Genes annotated directly (6):
- ooc-3: enables, IBA
- exl-1: enables, IBA
- clh-4: enables, IEA
- lgc-55: enables, IDA PMID:24672014
- clh-2: enables, IEA
- exc-4: enables, IBA

Genes annotated directly: enables, IEA; IBA (27):
- best-1 (Bestrophin homolog 1)
- best-10 (Bestrophin homolog)
- best-11 (Bestrophin homolog)
- best-12 (Bestrophin homolog 12)
- best-13 (Bestrophin homolog 13)
- best-14 (Bestrophin homolog 14)
- best-15 (Bestrophin homolog 15)
- best-16 (Bestrophin homolog)
- best-17 (Bestrophin homolog 17)
- best-18 (Bestrophin homolog;Bestrophin homolog 18)
- best-19 (Bestrophin homolog)
- best-2 (Bestrophin homolog 2)
- best-20 (Bestrophin homolog)
- best-21 (Bestrophin homolog)
- best-22 (Bestrophin homolog;Bestrophin homolog 22)
- best-23 (Bestrophin homolog)
- best-24 (Bestrophin homolog 24)
- best-25 (Bestrophin homolog 25)
- best-26 (Bestrophin homolog 26)
- best-3 (Bestrophin homolog)
- best-4 (Bestrophin homolog)
- best-5 (Bestrophin homolog 5)
- best-6 (Bestrophin-6)
- best-7 (Bestrophin homolog)
- best-8 (Bestrophin homolog)
- best-9 (Bestrophin homolog 9)
- C09B9.85 (Bestrophin homolog)

Further genes annotated to more specific terms (13):
avr-14, clh-1, clh-3, exp-1, gab-1, glc-1, glc-2, lgc-34, lgc-35, lgc-38, lgc-43, mod-1, ttyh-1

GO term: chloride channel activity
Enables the energy-independent facilitated diffusion of a chloride ion through a transmembrane aqueous pore or channel.
Identifier: GO:0005254
Parent terms: is a monoatomic anion channel activity; is a chloride transmembrane transporter activity
Child terms with annotated genes: intracellularly calcium-gated chloride channel activity (2); voltage-gated chloride channel activity (4); extracellularly glutamate-gated chloride channel activity (3); GABA-gated chloride ion channel activity (6); volume-sensitive chloride channel activity (1); serotonin-gated chloride channel activity (1)
